Gene group: Udp-sugar diphosphatases (UDP-PP)
Species: Drosophila melanogaster
Database: FlyBase gene groups
Identifier: FBgg0001607
Parent terms: subgroup of Acid anhydride hydrolases (AAH)

Members (2):
- CG42814 (uncharacterized protein)
- CG42813 (uncharacterized protein)
